Organism: Homo sapiens
Source: miEAA, GO Annotations indirect mature

microRNAs (60):
hsa-miR-4441 hsa-miR-484 hsa-miR-26b-5p hsa-miR-590-3p hsa-miR-193b-5p hsa-miR-4725-3p hsa-miR-222-3p hsa-miR-3976 hsa-miR-2113 hsa-miR-3177-3p hsa-miR-6883-5p hsa-miR-6887-3p hsa-miR-1324 hsa-miR-149-3p hsa-miR-1470 hsa-miR-6826-3p hsa-miR-6803-3p hsa-miR-3170 hsa-miR-4735-5p hsa-miR-625-5p hsa-miR-181d-5p hsa-miR-4524b-3p hsa-miR-6887-5p hsa-miR-129-5p hsa-miR-6795-3p
hsa-miR-4667-3p hsa-miR-4282 hsa-miR-6754-5p hsa-miR-5010-3p hsa-miR-335-5p hsa-miR-4270 hsa-miR-744-5p hsa-miR-1233-3p hsa-miR-615-3p hsa-miR-6795-5p hsa-miR-378a-3p hsa-miR-7845-5p hsa-miR-92a-3p hsa-miR-6780b-5p hsa-miR-6890-5p hsa-miR-4775 hsa-miR-18a-3p hsa-miR-7515 hsa-miR-204-5p hsa-miR-6769a-3p hsa-miR-4728-5p hsa-miR-6855-5p hsa-miR-1260b hsa-miR-4271 hsa-miR-1225-3p
hsa-miR-3202 hsa-miR-4747-5p hsa-miR-125a-5p hsa-miR-6785-5p hsa-miR-4749-3p hsa-miR-633 hsa-miR-7106-3p hsa-miR-5196-5p hsa-miR-4469 hsa-miR-186-5p

microRNA set: positive regulation of muscle contraction (GO:0045933)
